Organism: Homo sapiens
Source: DIANA-TarBase v9

Targets supported by qCLASH (1):
H1-5

microRNA: hsa-miR-378e
